Gene set: JEG3
Species: Homo sapiens
Database: Enrichr library ARCHS4 Cell-lines
Set type: genes most highly and specifically expressed in a cell line or tissue across uniformly processed public RNA-seq samples
Resource: http://amp.pharm.mssm.edu/archs4

Genes (2391):
A2ML1 A4GALT AACSP1 AADACL3 AAK1 AANAT AASS ABCA12 ABCA13 ABCA4 ABCB6 ABCG2 ABHD11 ABHD8 ABLIM2 ACCSL ACER2 ACHE ACKR2 ACKR3 ACMSD ACOX1 ACP3 ACP5 ACSBG2
ACSS3 ACTG1P10 ACTG1P14 ACTG1P24 ACTN1 ACTN2 ACTR6 ADAD2 ADAM19 ADAM21 ADAM8 ADAMTS1 ADAMTS3 ADAMTS7P3 ADAMTS9 ADAMTSL4 ADAP2 ADCY10 ADGRA1 ADGRF5 ADGRG1 ADGRG3 ADGRG7 ADGRL3 ADHFE1
ADIPOR1 ADRA2B AEBP2 AEN AFAP1L1 AGER AHCYL1 AHDC1 AHNAK AIMP2 AJUBA AK3P3 AK4P3 AK7 AKR1E2 AKR7A2P1 AKR7A3 AKTIP ALAD ALDH3B2 ALDH7A1 ALG1L1P ALG1L2 ALG1L5P ALG1L6P
ALG1L8P ALG1L9P ALOX5 ALPG ALPL ALPP ALX1 ALX3 AMDHD2 AMOT AMOTL2 ANGPT4 ANGPTL5 ANKDD1A ANKDD1B ANKFN1 ANKRD23 ANKRD24 ANKRD31 ANKRD33 ANKRD33B ANKRD53 ANKRD6 ANKRD61 ANKRD65
ANKZF1 ANO2 ANTXRLP1 ANXA8 ANXA8L1 AP1M2 AP1S1 AP3S1 AP5B1 APBB1IP APOBEC2 APOBEC3H APOBR APOC1 APOE AQP11 AQP2 ARHGAP10 ARHGAP23 ARHGAP23P1 ARHGAP27 ARHGAP28 ARHGAP30 ARHGAP42 ARHGAP8
ARHGEF33 ARHGEF34P ARHGEF35 ARHGEF39 ARHGEF5 ARID3A ARID3B ARL11 ARL4C ARL5C ARMS2 ARPC2 ARR3 ARRB1 ARSF ARSH ART5 ASAP3 ASCL2 ASCL3 ASIP ASLP1 ASS1P12 ASXL3 ATG12
ATG9B ATIC ATMIN ATP11A ATP1A4 ATP2B4 ATP2C2 ATP5MC1P1 ATP5MC1P4 ATP6V1B1 ATP6V1C2 ATP7B AURKAP1 AXIN2 B3GALT4 B3GAT3P1 B3GNT2 B4GALNT3 B4GALT1 BAGE5 BANF2 BASP1 BAX BBOX1 BCAM
BCL9L BCO1 BEAN1 BEST2 BEX2 BEX4 BEX5 BHLHE41 BICDL2 BICRA BIN1 BIN2 BIRC7 BLNK BLOC1S4 BLZF2P BMF BMP8A BMS1P13 BMS1P22 BMS1P8 BNC2 BNIP3 BNIP3P10 BNIP3P16
BNIP3P17 BNIP3P20 BNIP3P22 BNIP3P24 BNIP3P27 BNIP3P29 BNIP3P39 BNIP3P9 BOLA2P3 BOLL BPIFA4P BRAFP1 BRDT BRI3 BRI3BPP1 BRMS1L BSPRY BTBD8 BTG2 BTG4 BUB1B-PAK6 BZW2 C1DP2 C1orf146 C1QL3
C8G CA2 CAB39L CAB39P1 CACNA1I CACNA1S CACNG4 CADM1 CALB2 CALM1 CALML6 CAMK2D CAMSAP2 CAPN1 CAPN14 CAPN6 CARD11 CARD17P CARD18 CARHSP1 CASP14 CASP1P2 CASQ1 CASQ2 CASTOR1
CATSPERD CATSPERG CATSPERQ CAVIN4 CBL CBLB CBLC CBLN1 CBS CBX1P3 CBY2 CBY3 CCDC116 CCDC120 CCDC126 CCDC13 CCDC150P1 CCDC169-SOHLH2 CCDC33 CCDC42 CCDC51 CCDC60 CCDC61 CCDC73 CCDC88C
CCDC89 CCER1 CCIN CCKBR CCL27 CCNB1 CCNB3 CCNC CCND3 CCNE1 CCNI2 CCNK CCNYL1 CCR1 CCR3 CCR7 CCSAP CCSER1 CCT8L2 CCZ1B CD207 CD24 CD274 CD53 CD99P1
CDC14B CDC42BPG CDCA4 CDH1 CDH12P2 CDH18 CDH3 CDH5 CDH8 CDK2 CDK3 CDK4P1 CDK7 CDKN1A CDO1 CDRT15 CDRT15L2 CDRT15P1 CDS1 CDX1 CEACAMP9 CEBPA CELA1 CELF2 CEMIP2
CEMP1 CENPW CEP295NL CEP68 CEP72 CEP85 CES1 CFAP210 CFAP74 CFAP92 CFL1P5 CGA CGB3 CGB5 CGB7 CGB8 CGN CHAD CHADL CHMP1A CHMP1B2P CHN2 CHODL CHRM3 CHRM5
CHRNA10 CHRNE CIB3 CICP22 CIMAP3 CITED4 CKM CLCA1 CLCA2 CLDN10 CLDN23 CLDN3 CLDN34 CLDN4 CLDN6 CLDN7 CLDN8 CLDN9 CLEC18A CLEC1A CLEC3A CLEC4F CLEC4G CLEC4GP1 CLEC7A
CLEC9A CLIC3 CLMP CLN3 CLTA CLUL1 CLXN CMAHP CMKLR2 CMTM3 CMTM8 CMYA5 CNBD2 CNDP2 CNGA4 CNGB3 CNIH2 CNKSR1 CNNM4 CNOT6LP1 CNTF CNTN5 CNTNAP2 COBL COBLL1
COL12A1 COL17A1 COL21A1 COL4A1 COL4A2 COL9A3 COLEC12 COMMD10 COTL1 COX5BP6 COX7B2 COX8C COXFA4 CPVL CPZ CRACDL CRB3 CREM CRIP1 CRISPLD1 CRISPLD2 CRTC3 CRYAB CRYBA1 CRYBA2
CRYBG2 CRYGN CSAG1 CSAG2 CSAG3 CSAG4 CSF1R CSF2RA CSF2RB CSF3R CSH2 CT45A11P CT47A1 CT47A11 CTAG1A CTAGE1 CTAGE15 CTAGE16P CTAGE3P CTAGE4 CTAGE8 CTBP2P7 CTBP2P8 CTF1 CTH
CTNNA1 CTNNB1 CTNND1 CTRL CTSL CTSLP1 CTSLP2 CTSLP4 CTSLP6 CTSLP8 CTSV CTTNBP2 CXADRP3 CXCR2 CXCR6 CYB5R1 CYB5R2 CYCSP6 CYFIP2 CYGB CYP11A1 CYP19A1 CYP26B1 CYP2C18 CYP2C9
CYP2D7 CYP2F1 CYP2F2P CYP2S1 CYP3A7 CYP4F27P CYP4F30P CYP4F62P CYP8B1 CYRIA CYTH3 DAB2 DACH2 DAG1 DAP3P2 DAPK1 DAZL DBIP2 DCAF13P3 DCAF4L1 DCLK3 DCP2 DCST1 DCST2 DDB1
DDIT4L DDX11L1 DDX11L2 DDX4 DDX43 DDX53 DDX59 DENND1C DENND2A DEPDC1B DFFBP1 DGKZP1 DHFRP1 DHTKD1 DHX9P1 DLEU7 DLG2 DLG5 DLX3 DLX4 DLX5 DLX6 DMRT2 DNAH8 DNAI1
DNAI3 DNAJB5 DNAJB8 DNAJC19P5 DNASE1L3 DND1 DNMT3B DNMT3L DOC2GP DOCK8 DPEP3 DPF3 DPP4 DPPA2 DPPA3 DPPA3P2 DPPA5P4 DPRX DPRXP2 DPRXP4 DPY19L2P3 DPY19L2P5 DQX1 DRAM1 DRC1
DRC11 DRC12 DRC2 DRC7 DSC1 DSC2 DSCR4 DSCR8 DSE DSP DTX1 DTX4 DUOXA1 DUSP13B DUX4L32 DUX4L37 DUX4L50 DUXAP1 DVL3 DYNC1I1 DYNC2I2 DYNLL2 DYNLT3P2 DYSF E2F4
EBI3 EBLN1 ECEL1P2 ECHDC3 EDA2R EDEM2 EDNRB EED EEF1A1P39 EEF1E1P1 EEIG1 EFS EGLN3 EID3 EIF2B2 EIF3KP1 EIF4E1B EIF4E2P2 EIF4EBP1P1 EIF4HP2 ELF3 ELF5 ELK2BP ELMO1 ELMO2P1
ELMO3 ELOCP21 ELOVL6 EMILIN2 EMX1 ENDOU ENG ENPEP ENPP5 ENPP7P4 ENPP7P8 ENTREP1 EPAS1 EPB41L3 EPCAM EPHB3 EPHB4 EPHX3 EPN3 EPS15L1 EPS8L1 EPS8L2 EQTN ERAS ERBB4
ERICH6B ERLEC1P1 ERP29P1 ERRFI1 ERVFRD-1 ERVFRD-3 ERVV-1 ERVV-2 ESAM ESR2 ESRP1 ESRP2 ESRRG ETNK2 ETV7 EVI5L EXOC3L1 EXOC6B EXOSC3P2 EZR F11R FAAH2 FABP5P11 FABP5P2 FABP7
FABP9 FADS3 FAM106A FAM106C FAM110A FAM156A FAM156B FAM162B FAM170A FAM197Y3 FAM238B FAM50B FAM78A FAM86B2 FAM86GP FAM86LP FAM86MP FAM89A FAM90A1 FAM90A27P FAM90A28P FAM9A FANCD2P2 FANCE FANK1
FAR2P1 FAR2P2 FAR2P3 FAR2P4 FASLG FAT2 FBLL1 FBLN1 FBLN2 FBLN5 FBN2 FBN3 FBP2 FBXL7 FBXO36 FBXO47 FCF1P1 FCGR1A FCHO2 FCRL1 FDX1 FDXR FEM1C FER FES
FGD3 FGF12 FGF18 FGFR2 FHDC1 FHL2 FIGN FIGNL2 FLVCR2 FMNL2 FMO4 FOLR1 FOS FOSB FOXG1 FOXI3 FOXJ1 FOXO4 FOXO6 FOXP3 FRG2B FRMD4B FRMPD2 FRS3 FST
FSTL5 FTH1 FTH1P2 FTL FTLP12 FTLP14 FUT3 FUT4 FUT8 FXYD3 FXYD4 FXYD7 FYB1 FZD5 GAB1 GAB2 GABRA3 GABRB2 GABRE GABRG2 GABRQ GABRR1 GADD45G GAGE12C GAGE12D
GAGE12H GALNT15 GALNT3 GALNT6 GALT GAN GAPDHP21 GAPDHP32 GAPDHP52 GAPDHP64 GARIN4 GAS1 GAS2L1P1 GAS2L1P2 GASK1A GAST GATA2 GATA3 GATA6 GBX2 GCH1 GCM1 GCM2 GCNT2P1 GCOM1
GCSH GCSHP5 GDF6 GDPD2 GDPD3 GDPD4 GEMIN8P4 GFY GGT3P GGT7 GH2 GHR GIP GJA5 GJB7 GLDC GLDCP1 GLDN GLTPD2 GLYAT GM2A GNAI1 GNAO1 GNE GNG3
GNGT1 GNL3LP1 GOLGA2P8 GOLGA5P1 GOLT1A GPC1 GPC4 GPR143 GPR146 GPR19 GPR32 GPR32P1 GPR37 GPR45 GPR75 GPR78 GPR87 GPRASP3 GPRC5D GPRC6A GRAMD1C GRAMD2A GRAMD4P2 GRAMD4P8 GRAPL
GRB7 GREB1L GREM2 GRHL1 GRHL2 GRHL3 GRID2 GRID2IP GRIN2D GRIP1 GRK3 GRK7 GRM4 GSE1 GSKIP GSTA10P GTF2A1L GTSE1 GTSF1 GUCY1B2 GUCY2D GYG2 GYS1 GYS2 H1-0
H1-12P H2AJ H2BC20P H2BW1 H2BW2 H3-4 H3P12 HAND1 HAPLN1 HAUS6P3 HAUS8 HAVCR1 HCG4P8 HDHD3 HEATR4 HECW2 HEPHL1 HERC2P4 HERC2P7 HERC5 HES2 HESX1 HEYL HHAT HIC2
HILPDA HLA-DRB6 HLA-G HLA-P HMGA1 HMGB1P31 HMGB1P46 HMGB3 HMGB3P22 HMGB3P4 HMGCS1 HMGN1P3 HMGN1P33 HMGN1P6 HNRNPA1P10 HNRNPA1P16 HNRNPA1P22 HNRNPA1P33 HNRNPA1P59 HNRNPA1P7 HNRNPA3P6 HNRNPAB HOMER2P1 HOXA1 HOXC13
HPDL HS3ST3B1 HSD17B1 HSD17B14 HSD17B1P1 HSD17B4 HSD17B6 HSD3B1 HSD3B2 HSD3BP4 HSD3BP5 HSPA8P14 HSPB2 HSPB8 HSPBAP1 HSPD1P6 HTR2C HTR3C HUNK HYAL4 HYLS1 ICA1L ICOSLG IFIT1P1 IFNL1
IFNL3P1 IFNL4 IGBP1P4 IGF2 IGF2BP1 IGF2BP3 IGHEP2 IGHV1-45 IGHV1-46 IGHV3-43 IGHV3-47 IGHVII-44-2 IGHVII-46-1 IGHVIII-47-1 IGKC IGLV5-52 IGLV7-46 IGLVIVOR22-2 IGSF11 IGSF3 IGSF9 IGSF9B IKBKGP1 IL17D IL1R1
IL27 IL2RB IL36B IL36RN IL38 ILDR1 IMPA2 IMPDH1P4 INAVA INF2 INO80B-WBP1 INS-IGF2 INSL4 INSL6 IP6K3 IPO5P1 IPO9 IQGAP1 IRF6 IRX2 IRX4 ISCA1P1 ISM2 ISX ISYNA1
ITGA2B ITGA5 ITGA6 ITGB4 ITIH5 ITLN1 ITM2A ITM2BP1 ITSN1 IVNS1ABP IZUMO1R JADE2 JADE3 JAM3 JCAD JDP2 JPH2 JUP KANK4 KAT14 KCNC2 KCNC3 KCNE2 KCNE3 KCNH1
KCNH5 KCNK12 KCNMB3P1 KCNN4 KCNS3 KCNV2 KDF1 KDM4C KDM4E KDM5B KHDC1 KHDC1L KHDC1P1 KIAA1217 KIF14 KIF25 KIF26B KIRREL2 KLF15 KLF18 KLF2P1 KLF2P4 KLF5 KLF8 KLHDC7A
KLHL12 KLHL30 KLHL40 KLK4 KLK8 KLRG1 KLRG2 KRABD1 KRT18 KRT18P45 KRT18P55 KRT19 KRT23 KRT24 KRT7 KRT71 KRT8 KRT8P37 KRT9 KRTAP4-1 KRTAP5-11 KRTCAP3 KSR1 LACC1 LAD1
LAGE3P1 LAIR2 LAMA1 LAMA5 LAMB1 LAMB4 LAMC1 LARGE2 LATS2 LAYN LCAT LCN9 LCNL1 LCP1 LDHC LDHD LDOC1 LEP LGALS13 LGALS2 LGALS4 LGALS9 LGR4 LGR6 LHFPL3
LHFPL6 LHX4 LILRB3 LIMA1 LIMK2 LIN28A LIN28B LINC01556 LIPI LIPT2 LMNTD1 LMOD1 LMOD2 LMTK3 LNX1 LOC102724594 LRATD1 LRFN1 LRP1 LRP2 LRRC1 LRRC10 LRRC3 LRRC32 LRRC37A11P
LRRC39 LRRC63 LRRC9 LRRN2 LURAP1 LVRN LY6D LY6G6C LYARP1 LYG1 LYN LYPD2 LYPD3 LYPLA2 LYRM9 MAGEA11 MAGEA12 MAGEA2 MAGEA2B MAGEA3 MAGEA4 MAGEA5P MAGEA6 MAGEA8 MAGEA9B
MAGEB16 MAGEB2 MAGEB3 MAGEB6 MAGEC2 MAGED4 MAGED4B MAGEH1 MAN2A1 MAP1LC3BP1 MAP1LC3C MAP3K8 MAPK4 MARCHF10 MARCO MARVELD3 MB21D2 MBNL3 MCC MCEMP1 MCIDAS MCRIP2P1 MCTS2 MDM2 MDM4
MED12L MED15P1 MED15P4 MED15P6 MED15P7 MED15P8 MED15P9 MED22 MEIG1 MEIKIN MEMO1P1 MEOX1 MEP1B MFAP5 MFSD6L MGAT3 MGAT4A MGAT4EP MGMT MGST3 MICAL2 MICALL1 MICG MICU3 MIIP
MIR1199 MKRN3 MKRN4P MKRN9P MMP14 MMP19 MMP23A MOB3B MOCS1 MORF4L2 MPP7 MPZL1 MRC1 MRGPRF MRGPRX2 MRGPRX3 MROH3P MRPL27 MRPL35P2 MRPL40P1 MRPS18AP1 MS4A12 MS4A15 MS4A18 MSANTD3-TMEFF1
MSX2 MT1F MT1P1 MT4 MTA3 MTAPP2 MTATP6P11 MTATP6P26 MTCO1P11 MTCO1P27 MTCO1P28 MTCO2P11 MTCO2P17 MTCO2P27 MTCO2P30 MTCYBP21 MTFR2 MTND1P11 MTND2P24 MTND2P40 MTND4LP14 MTND4P26 MTND5P1 MTND5P28 MTND6P5
MTNR1B MUC15 MUC3A MXRA8 MYBPHL MYCN MYCT1 MYH10 MYH13 MYH9 MYL11 MYL7 MYLK2 MYLK3 MYO18A MYO1H MYO7A MYO9B MYOCD MYOD1 MYOZ1 MYRIP MYZAP NAA11 NAALAD2
NAGK NANOGNB NANOGNBP3 NANOGP7 NAPSB NASP NAT2 NATD1 NAV1 NBPF13P NBPF4 NBPF5P NBPF6 NCAPH2 NCCRP1 NCF4 NCK2 NCOR1P1 NCR1 NDUFA3P4 NDUFA5P10 NDUFAB1P1 NDUFB1P2 NDUFB4P11 NDUFB4P5
NDUFB4P8 NECTIN1 NECTIN2 NECTIN4 NEK2P2 NEK2P4 NEK6 NEK8 NET1 NEU2 NEURL3 NF1P10 NF1P11 NF1P4 NF1P6 NF1P7 NF1P8 NFATC2 NFE2L3 NFIL3 NHS NID1 NIFKP9 NIPSNAP3B NKAIN2
NKAIN4 NKD2 NKX6-1 NLGN3 NLN NLRP12 NLRP2 NLRP4 NLRP7 NME2P1 NMRK1 NMRK2 NNAT NOC2LP1 NOC2LP2 NOTCH3 NOXRED1 NPC2 NPFFR2 NPIPB7 NPPA NPPB NR4A3 NR6A1 NRBF2P3
NRK NRL NRN1L NRXN2 NT5CP2 NTF4 NTMT2 NTN1 NUAK2 NUDT19P5 NUP50 NUP62 NUTF2P7 NUTM1 NXF2 NXF2B NXPH3 NXT2 NYX ODAM OFCC1 OLAH OLFM4 OLFM5P OLFML1
OOEP OPN1MW OPN1SW OPTC OR10A3 OR10V2P OR11M1P OR13Z1P OR13Z2P OR13Z3P OR1N1 OR2A1 OR2A7 OR2A9P OR2B6 OR2Q1P OR3A3 OR3D1P OR56A3 OR5BH1P OR6F1 OR6R2P OR7E108P OR7E10P OR7E110P
OR7E116P OR7E117P OR7E11P OR7E121P OR7E125P OR7E128P OR7E129P OR7E12P OR7E136P OR7E145P OR7E157P OR7E161P OR7E162P OR7E1P OR7E4P OR7E62P OR7E83P OR7E91P OR7E96P OR7E99P OR8A1 OR8A2P OR8B10P OR8D2 OR8F1P
OR8G1 OR8G3 OR8G5 OR8Q1P OR8S1 OSTCP6 OSTF1 OSTM1 OTOG OTOGL OTX1 OTX2 OVCH2 OVOL1 OXGR1 P2RX6 P2RY12 P2RY14 P2RY6 P3H2 PADI4 PAGE4 PAIP2B PAK3 PAK6
PALM3 PANX2 PANX3 PAPOLA PAPPA2 PARD3B PARM1 PATJ PAX8 PCBP1 PCDH17 PCDHA1 PCDHA11 PCDHA12 PCDHA13 PCDHA14 PCDHA2 PCDHA3 PCDHA5 PCDHA6 PCDHA7 PCDHAC1 PCDHB10 PCDHB11 PCDHB12
PCDHB13 PCDHB14 PCDHB15 PCDHB16 PCDHB17P PCDHB18P PCDHB2 PCDHB3 PCDHB4 PCDHB5 PCDHB6 PCDHB7 PCDHB8 PCDHB9 PCDHGA10 PCDHGA11 PCDHGA12 PCDHGA2 PCDHGA3 PCDHGA4 PCDHGA5 PCDHGA6 PCDHGA7 PCDHGA8 PCDHGA9
PCDHGB1 PCDHGB2 PCDHGB3 PCDHGB4 PCDHGB5 PCDHGB6 PCDHGB7 PCDHGB8P PCDHGB9P PCDHGC5 PCMTD1P3 PCNAP4 PCNPP1 PDCD5P1 PDCL3P5 PDGFA PDGFB PDIA3P1 PDIA3P2 PDIA6 PDLIM1 PDLIM1P1 PDLIM1P4 PDSS1P2 PEDS1-UBE2V1
PEG3 PFKFB4 PFKL PFKP PFN1P6 PGAM4 PGAM5P1 PGC PGF PGLYRP1 PGPEP1L PHB1P9 PHC1 PHC1P1 PHKB PHLDA3 PHPT1 PHYHD1 PI15 PI4KAP1 PI4KAP2 PID1 PIDD1 PIF1 PIGHP1
PIK3C2B PIK3C2G PIK3CB PIK3R5 PIM1 PIP5K1B PITX2 PIWIL2 PJA2 PKD1L2 PKHD1 PKIB PLA2G10 PLA2G2F PLAAT1 PLAC1 PLAC8L1 PLAC9 PLB1 PLBD1 PLCL2 PLD2 PLEKHA6 PLEKHA8P1 PLEKHF1
PLEKHG1 PLEKHG3 PLEKHG6 PLEKHO2 PLGLB2 PLIN2 PLIN4 PLK5 PLPP7 PLXNA2 PMEL PNMA5 POLD2P1 POLR2KP1 POM121L2 POTEB3 POTEG POTEH POTEKP POTEM POU3F3 POU4F1 POU6F2 PP2D1 PPARD
PPARG PPFIBP2 PPIEL PPM1B PPP1R12B PPP1R13L PPP1R15B PPP1R1C PPP1R3B PPP2R3A PPP4R3A PPP4R3C PPY PPY2P PRAMEF1 PRAMEF12 PRAMEF15 PRAMEF19 PRAMEF2 PRB3 PRCD PRDM7 PRDX2P4 PRELID2P1 PRELID3BP11
PRICKLE3 PRKAG3 PRKCH PRKCZ PRKG1 PRKX PROM2 PROSER1 PRPS1L1 PRPS1P2 PRR15 PRR19 PRR20A PRR20B PRR20C PRR20D PRR20E PRR23A PRR23B PRR5 PRR5-ARHGAP8 PRR9 PRRG2 PRSS16 PRSS22
PRSS30P PRSS42P PRSS44P PRSS45P PRSS8 PRX PSAP PSAPL1 PSD4 PSG3 PSG9 PSPC1 PSPC1P1 PTBP3 PTCH1 PTCHD3P3 PTCHD4 PTGDS PTGES PTGES3P4 PTH2R PTN PTPRE PTPRU PVRIG
PWWP2B PXDC1 PXN PXT1 PYHIN1 PYY PYY2 QPRT RAB11FIP1 RAB11FIP4 RAB15 RAB17 RAB19 RAB1A RAB20 RAB25 RAB38 RAB40A RAB40AL RAB43P1 RAB6C RAB6C-AS1 RAB9B RABIF RAC1P9
RALYL RANBP17 RAP1AP RAPGEF1 RAPGEF2 RASAL1 RASGEF1B RASGRF1 RASGRF2 RASGRP2 RASL11B RASSF2 RASSF6 RASSF8 RBBP8NL RBM11 RBM22P3 RBM22P5 RBM44 RBM47 RBMS1 RBMXL1 RBPJL RBPMS RBPMS2
RCOR1 REEP1 REP15 RERG RFK RFLNA RFPL3S RFX4 RGL1 RGL2 RGL3 RGPD1 RGPD2 RGS16 RGS8 RHOD RHOQP1 RHOU RHOXF1P1 RHOXF1P2 RHOXF1P3 RIC1 RIN3 RIPK4 RLN1
RLN2 RNASE9 RNASEH1P1 RNASEH1P2 RNF135 RNF144B RNF17 RNF19B RNF212B RNF2P1 RNF38 RNPEP RNY4P13 ROPN1B ROR1 ROR2 RPA3 RPGRIP1 RPIA RPL12P1 RPL12P16 RPL12P25 RPL13AP25 RPL21P132 RPL21P67
RPL23AP10 RPL23AP20 RPL23AP64 RPL23AP68 RPL23AP8 RPL23AP90 RPL23AP94 RPL29P14 RPL31 RPL34P6 RPL35AP RPL36AP15 RPL36P4 RPL39P34 RPL39P36 RPL6P27 RPL7AP10 RPL7AP6 RPL7AP7 RPL7L1P10 RPL7P50 RPL9P29 RPS10P18 RPS10P5 RPS12P31
RPS14P8 RPS15P9 RPS19 RPS19P3 RPS20P33 RPS20P4 RPS23P10 RPS23P5 RPS24P12 RPS24P17 RPS27L RPS28P7 RPS29 RPS2P25 RPS3 RPS3AP24 RPS3AP54 RPS4XP3 RPS6 RPS6KA4 RPS6P8 RPS7P1 RPS9P1 RPSA2 RPSAP75
RPSAP9 RREB1 RTEL1P1 RTN2 RXRA S100P S100Z S1PR2 SAA1 SACK1B SACK1D SACK1G SALL4 SAXO4 SCHIP1 SCML2P1 SCOCP1 SDC4 SDCBPP3 SDHDP6 SDK1 SDK2 SEMA4C SEMA4D SEMA5A
SEMA6A SEMA7A SEPTIN12 SEPTIN14 SEPTIN14P12 SEPTIN14P2 SEPTIN6 SEPTIN7P8 SERBP1P4 SERPINB12 SERPINB9 SERPING1 SERTAD3 SERTAD4 SERTAD4BP SESN1 SESN2 SETD3 SETP12 SFRP1 SFTPD SGPP1 SH2B2 SH2D7 SH3BP1
SH3BP5 SH3GL3 SH3PXD2B SH3YL1 SHD SHISA5 SHROOM2 SIGLEC14 SIGLEC5 SIGLEC6 SIK3 SIN3B SIPA1L1 SIRT4 SKIDA1 SKP2 SLC11A2 SLC12A3 SLC12A9 SLC13A3 SLC15A3 SLC16A1 SLC16A5 SLC19A3 SLC1A3
SLC22A11 SLC22A13 SLC22A16 SLC22A31 SLC25A13 SLC25A15P3 SLC25A15P5 SLC25A24P1 SLC25A24P2 SLC25A5P5 SLC25A6P5 SLC27A6 SLC28A3 SLC29A1 SLC29A2 SLC29A3 SLC2A1 SLC2A10 SLC2A14 SLC2A3 SLC30A2 SLC34A2 SLC35E1P1 SLC35F4 SLC36A1
SLC36A3 SLC38A4 SLC38A9 SLC39A1 SLC3A2 SLC40A1 SLC44A2 SLC44A3 SLC46A2 SLC49A4 SLC4A9 SLC52A1 SLC5A10 SLC5A11 SLC5A12 SLC5A5 SLC5A6 SLC68A1 SLC6A10P SLC6A19 SLC6A21P SLC6A3 SLC7A4 SLC7A7 SLC7A8
SLC8A3 SLC9A1 SLC9C2 SLCO1A2 SLCO1B1 SLCO6A1 SLFN12 SLN SMAGP SMARCA2 SMIM10L2B SMIM2 SMIM22 SMIM43 SMIM9 SMN2 SMOC2 SMPD3 SMPDL3A SMPDL3B SMTNL2 SNAI1 SNAI1P1 SNAP23 SNRPE
SNRPEP4 SNX10 SNX18 SNX18P12 SNX18P13 SNX18P2 SNX18P26 SNX18P4 SNX2 SNX6 SNX6P1 SOAT1 SOCS1 SOCS5P4 SOHLH2 SORT1 SOWAHB SOX13 SOX15 SOX30 SP6 SPAG17 SPANXB1 SPANXN1 SPANXN5
SPATA22 SPATA24 SPATA3 SPATA8 SPDYC SPDYE17 SPDYE18 SPDYE4 SPIN1 SPINK5 SPINT1 SPINT2 SPMIP8 SPMIP9 SPSB1 SQSTM1 SRP19 SRP68P1 SRP68P2 SRP68P3 SRRM3 SRSF8 SRSF9P1 SSBP3 SSX4
SSX4B SSXP10 ST13P20 ST14 ST3GAL6 ST6GALNAC2 ST8SIA4 STAB2 STARD10 STARD4 STK10 STK31 STOML3 STON1 STON1-GTF2A1L STRA6 STRIP2 STS STX11 SUN3 SUSD1 SYCP2L SYDE2 SYNE2 SYNE3
SYNPO SYS1-DBNDD2 SYT1 SYT17 SYT2 SYT8 TACC2 TACR1 TACR3 TACSTD2 TAF1B TAF1L TAFA4 TANC2 TARDBPP2 TAS2R2 TATDN2P1 TATDN2P3 TBC1D10A TBC1D29P TBC1D3L TBC1D3P2 TBC1D3P5 TBX10 TBX20
TCEA1P1 TCEA1P4 TCEAL5 TCEAL7 TCEAL9 TCERG1L TCF24 TCF3P1 TCF7L1 TCF7L2 TCHH TCL1B TDRP TEAD3 TEAD4 TECR TECTA TEKT5 TENM3 TENT5B TESPA1 TET1 TET1P1 TET3 TEX10
TEX11 TEX12 TEX13B TEX13C TEX14 TEX19 TEX21P TEX29 TFAP2C TFCP2L1 TFDP3 TFEB TFEC TGFBR3 TGM1 THEM5 THNSL2 THSD7A TIAM1 TICAM2 TIGAR TIMD4 TIMM17A TIMP4 TINAGL1
TINCR TJP2 TJP3 TKTL1 TLR7 TM7SF3 TMC1 TMCC3 TMCO6 TMED10P2 TMED7 TMED7-TICAM2 TMED9 TMEFF1 TMEM120A TMEM125 TMEM139 TMEM183A TMEM191B TMEM191C TMEM253 TMEM265 TMEM31 TMEM40 TMEM52
TMEM54 TMEM88 TMEM9 TMEM92 TMPRSS12 TMPRSS13 TMSB15B TNFAIP8 TNFRSF10C TNFSF10 TNIP2 TNNC1 TNNT1 TNNT2 TNNT3 TNS3 TOM1 TOP3BP1 TP53TG3 TP53TG3B TP53TG3C TP53TG3D TP53TG3E TP53TG3F TP53TG5
TP63 TPCN2 TPK1 TPM1 TPM3P6 TPM3P9 TPPP3 TPRG1 TPRXL TPSP2 TPTEP1 TRABD2A TRBV20OR9-2 TREM1 TREML1 TREML2 TREML3P TREML4 TRERF1 TRGV9 TRIAP1 TRIL TRIM17 TRIM34 TRIM43
TRIM43B TRIM43CP TRIM48 TRIM49 TRIM49C TRIM49D1 TRIM49D2 TRIM51 TRIM51BP TRIM53AP TRIM53BP TRIM53CP TRIM55 TRIM6 TRIM6-TRIM34 TRIM60 TRIM60P18 TRIM71 TRIM75 TRIM9 TRIML1 TRIML2 TRIO TRIP6 TRPC2
TRPM1 TRPM6 TRPV3 TRPV4 TRPV6 TSKS TSNAX-DISC1 TSPAN9 TSPEAR TSSC2 TSSK1B TSSK4 TSSK6 TTC23L TTC7B TTC9 TTLL2 TTLL4 TUBA3E TUBB4BP2 TUBB8 TUBB8B TUBB8P1 TUFT1 TULP1
TULP2 TUSC1 TXNP6 TYRO3 TYRP1 UBA52P5 UBAC2 UBE2E2 UBE2Q2P9 UBE2QL1 UBE2T UBE2U UBQLNL UGP2 UGT2A2 UNC45B UNC93B4 UPK2 UPP1 URAD USHBP1 USP32P2 USP32P3 USP35 USP51
USP9Y UXS1 VAMP8 VANGL2 VAV2 VDAC2P4 VGLL1 VIP VLDLR VMO1 VN1R1 VN1R81P VN1R84P VN2R19P VNN2 VPS25P1 VPS37C VSIR VTCN1 VWA1 VWA3B WASH4P WDR72 WDSUB1 WFDC2
WLS WNT11 WNT4 WNT6 WNT7A WNT7B WNT9A WWC1 XAGE2 XAGE3 XBP1P1 XCL1 XCL2 XCR1 XIRP1 XPC XYLT1 YAP1 YBX1P4 YBX2 YPEL3 YPEL4 YTHDC2 YTHDF2 ZAR1L
ZBED1P1 ZC2HC1B ZC3H11A ZC3H11B ZDBF2 ZFP28 ZFP3 ZFP36L1 ZFP37 ZFP42 ZIC1 ZIC4 ZIM2 ZMAT3 ZMYND19P1 ZNF101P1 ZNF114 ZNF137P ZNF141 ZNF165 ZNF204P ZNF256 ZNF257 ZNF280A ZNF281
ZNF292 ZNF299P ZNF29P ZNF300P1 ZNF321P ZNF331 ZNF334 ZNF341 ZNF354A ZNF385A ZNF395 ZNF415 ZNF418 ZNF438 ZNF439 ZNF468 ZNF486 ZNF492 ZNF511-PRAP1 ZNF525 ZNF560 ZNF578 ZNF587B ZNF595 ZNF600
ZNF611 ZNF662 ZNF663P ZNF677 ZNF681 ZNF682 ZNF69 ZNF695 ZNF702P ZNF705G ZNF726 ZNF730 ZNF732 ZNF738 ZNF750 ZNF761 ZNF763 ZNF778 ZNF781 ZNF79 ZNF813 ZNF816-ZNF321P ZNF826P ZNF833P ZNF835
ZNF840P ZNF849P ZNF860 ZNF876P ZNF878 ZNF879 ZNF880 ZNF90P1 ZNF93 ZNF98 ZNRF1 ZNRF2P2 ZRSR2P1 ZSCAN1 ZSCAN12P1 ZSWIM5P1
